homoaconitate hydratase activity
Candida parapsilosis CDC317, Gene Ontology annotations

Catalysis of the reaction: (-)-homoisocitrate = cis-homoaconitate + H2O.

Identifier: GO:0004409
Parent terms: is a hydro-lyase activity
Aspect: molecular function
Evidence codes: IEA electronic annotation

Genes annotated directly (1):
- LYS4 (homoaconitate hydratase): enables, IEA
